immunodysregulation with variable immunodeficiency and autoimmunity
Rattus norvegicus, Rat Genome Database disease ontology annotations

An immune system disease characterized by variable manifestations ranging from immunodeficiency, including recurrent respiratory infections and chronic fungal or viral infections often associated with lymphopenia and hypogammaglobulinemia, to features of a primary immune regulatory disorder, including autoimmunity, autoinflammation, lymphoproliferation, systemic lupus erythematosus, and EBV-associated hemophagocytic lymphohistiocytosis, that has material basis in putative loss-of-function mutation in the IKZF2 gene on chromosome 2q34.

Identifier: DOID:0070797
Synonyms: IMDIA; immunodysregulation with variable immunodeficiency and autoimmunity
Parent terms: is a autosomal dominant disease; is a autosomal recessive disease; is a immune system disease
Evidence codes: ISO sequence orthology

Genes annotated directly (1):
- Ikzf2 (IKAROS family zinc finger 2): ISO from ClinVar; ISO from OMIM
